TBX21 (T-box transcription factor 21)
Homo sapiens, ChEA3 tissue library, pancreas

Content: genes co-expressed with the factor in samples of this tissue

Co-expressed genes (300):
GIMAP7 NKG7 CX3CR1 IKZF1 GIMAP4 TRAT1 CYTIP GVINP1 GNLY GZMH AL078584.1 LCP2 CD52 GIMAP6 ARHGAP25 GZMB SASH3 TAGAP GIMAP5 PIK3CG GZMA PRF1 CD48 DOCK2 APBB1IP
STK17B DOCK8 FGFBP2 ERG HCLS1 EVI2B AC013264.1 RCSD1 TIPE2 SNX20 AIF1 PTPRCAP ARHGEF6 GIMAP2 FCRL6 C19orf38 GIMAP1 THEMIS CST7 TRAF3IP3 GNGT2 SKAP1 LCP1 ZNF831 ABI3
C1orf115 PLEK SH2D1A BCL11B RASSF2 IL16 FGR TMEM71 SLA FYB1 GIMAP8 PIK3R5 CD247 GAPT STK10 MNDA CCL14 TYROBP IPCEF1 KLRB1 TRAC CALHM6 JAML FCGR3A BCL2
MEOX2 IRF8 CD2 FASLG MYO1G GPR65 CD244 CEACAM21 H4C13 PTPN22 FLI1 UBASH3A NCKAP1L TXK MATK PPP1R16B C1orf162 CLEC10A TNFSF8 LSP1 ZEB2 CASP1 TASL TFEC RIPOR2
WAS TRGC2 SP140 STAP1 FAM78A TRAK2 ARHGDIB GPSM3 AC009950.1 PYHIN1 PRKCQ TRGV7 HCK LY86 ZNF366 XXBAC-BCX360G3.2 XXBAC-BPG554J19.2 SIGLEC9 RASSF3 NFATC2 NCF2 ICAM3 TNMD MEF2C GMFG
BIN2 NHSL2 GBP5 FAM107A STX11 DOK2 GYPC STK4 H3C11 S100A8 PRKCB GAB3 PREX2 GPR174 KLRC4-KLRK1 MBNL3 ANO2 TNF FABP4 IRAG2 S100A9 PRKCH SIGLEC17P BTK ZNF75A
CYRIA IRF4 H2AC8 SLAMF6 TRGC1 IL2RB PHOSPHO1 LILRA1 SAMSN1 DTHD1 BTLA LILRA4 ARHGAP9 RP11-849F2.7 NCR3 NFATC3 BCL2L2-PABPN1 NCF1B AKNA GYPB CD3E FLACC1 NCF1 EVI2A CTB-133G6.1
AC079325.6 MOB3A PIP4K2A BCL6B ARHGAP15 H1-3 CEACAM3 WIPF1 C11orf21 H2BC14 GIT2 LYN H2AC16 SPTA1 BCL2A1 EPB41 ZEB1 KLF1 LRRK2 MORC3 P2RY10 FNBP1 MYO1F GYPA NCF4
CYBB CD53 PTPRC RAB8A FPR1 NIN AQP9 CELF2 TPO ZCCHC7 HBA2 S100A12 SCLT1 APOL3 MYL4 CD300A SMAP2 L3MBTL3 NCR1 DNASE1L3 CD5L RASGRP4 ARL11 IKZF3 CXCR1
TCL1A CCDC69 FCN1 PTPN6 TRBC1 IFIT1B FCGR3B MEFV TBC1D31 TKTL1 CA1 H4C6 ANP32B MPEG1 FAM13B CXCR2 H2AC14 IFNG ADGRE1 CLECL1 HBA1 CCL4 RAB8B RP11-75L1.2 BANK1
ARHGAP30 CDYL SEPTIN6 TRGV8 RAC2 FCER1G PSTPIP1 SH2D3C LST1 IRF2 SPI1 RP11-1094M14.8 MIER1 FMO2 SH2D2A TIFAB PILRA AC005086.3 RP11-206L10.8 P2RY13 NME8 MSX2P1 SSH2 SLAMF1 HNRNPA3P6
NFE2 H2AC20 GOLGA8O H2BC7 TXLNB DOCK10 FUT7 CD37 ITGA4 FGD3 MBD2 SH2D1B KLF2 IL18RAP PROK2 TRGV4 SYTL3 C1DP5 IRAK3 PCMTD1 FPR2 CLC YY1AP1 NR5A1 CD160
